MECOPROP
Homo sapiens, Probes & Drugs

Targets (5):
- AMPC: biochemical pActivity 4.05
- TSHR (thyroid stimulating hormone receptor): biochemical pActivity 5.2
- HTR2C (5-hydroxytryptamine receptor 2C): cellular pActivity 6.92
- HTR2B (5-hydroxytryptamine receptor 2B): cellular pActivity 7.03
- HTR2A (5-hydroxytryptamine receptor 2A): cellular pActivity 6.82
